Organism: Xenopus laevis
Source: Alliance of Genome Resources disease annotations
Evidence codes: IEA electronic annotation

Associated genes (1):
- eif2ak4.L (eukaryotic translation initiation factor 2 alpha kinase 4 L homeolog): implicated via orthology, IEA based on EIF2AK4 (Hsa)

Disease: pulmonary venoocclusive disease 2
A pulmonary venoocclusive disease that has material basis in homozygous or compound heterozygous mutation in the EIF2AK4 gene on chromosome 15q15 and that is characterized histologically by widespread fibrous intimal proliferation of septal veins and preseptal venules, and is frequently associated with pulmonary capillary dilatation and proliferation.
Identifier: DOID:0081269
Synonyms: EIF2AK4-RELATED CONDITION; EIF2AK4-RELATED DISORDERS; Familial Pulmonary Capillary Hemangiomatosis; Pulmonary Venoocclusive Disease 2, Autosomal Recessive; PVOD2
Parent terms: is a autosomal recessive disease; is a capillary hemangioma; is a pulmonary venoocclusive disease; is a Lung Neoplasms
